chloride ion homeostasis
Homo sapiens, Gene Ontology annotations

Any process involved in the maintenance of an internal steady state of chloride ions within an organism or cell.

Identifier: GO:0055064
Parent terms: is a monoatomic anion homeostasis; is a inorganic ion homeostasis
Child terms with annotated genes: intracellular chloride ion homeostasis (8)
Aspect: biological process
Evidence codes: IEA electronic annotation; IMP mutant phenotype; ISS sequence or structural similarity

Genes annotated directly (4):
- CA12 (carbonic anhydrase 12): involved in, IMP PMID:21035102
- KCNQ1 (potassium voltage-gated channel subfamily Q member 1): involved in, IEA
- SLC12A4 (solute carrier family 12 member 4): involved in, ISS
- SLC12A6 (solute carrier family 12 member 6): involved in, ISS

Further genes annotated to more specific terms (7):
- KCNE3 (potassium voltage-gated channel subfamily E regulatory subunit 3)
- SLC12A5 (solute carrier family 12 member 5)
- TBXAS1 (thromboxane A synthase 1)
- STK39 (serine/threonine kinase 39)
- SLC12A2 (solute carrier family 12 member 2)
- WNK4 (WNK lysine deficient protein kinase 4)
- FASLG (Fas ligand)
